# backward point velocity variant WBPhenotype:0002323

Organism: Caenorhabditis elegans
Source: WormEnrichr library Phenotypes WormBase 2018
Set type: genes associated with a phenotype

Genes (56):
- lev-1 (Acetylcholine receptor subunit beta-type lev-1)
- vab-7 (Homeobox protein vab-7)
- pcca-1 (Propionyl-CoA carboxylase alpha chain, mitochondrial)
- daf-3 (Smad protein daf-3)
- unc-42 (Homeobox protein unc-42)
- unc-1 (Band 7 domain-containing protein;Protein unc-1)
- unc-3 (Transcription factor unc-3)
- egl-4 (cGMP-dependent protein kinase;cGMP-dependent protein kinase egl-4)
- nlp-8 (SFDRMGGTEFGLM)
- ser-5 (G-protein coupled receptors family 1 profile domain-containing protein)
- flp-18 (SVPGVLRF-amide 3)
- T10A3.2 (ncRNA)
- flp-20 (FMRF-Like Peptide)
- nlp-3 (Neuropeptide-Like Protein)
- ocr-4 (Ion transport domain-containing protein)
- unc-32 (V-type proton ATPase 116 kDa subunit a 1)
- unc-2 (Voltage-dependent calcium channel type A subunit alpha-1)
- egl-20 (Protein Wnt)
- syg-2 (Nephrin;Synaptogenesis protein syg-2)
- unc-8 (Degenerin unc-8)
- unc-34 (VASP tetramerization domain-containing protein;VASP_tetra domain-containing protein;WH1 domain-containing protein)
- unc-37 (Transcription factor unc-37)
- flr-1 (amiloride-sensitive sodium channel family protein)
- egl-46 (Transcription factor egl-46)
- gpb-2 (Guanine nucleotide-binding protein subunit beta-2)
- unc-63 (Acetylcholine receptor subunit alpha-type unc-63)
- T10A3.5 (ncRNA)
- goa-1 (Guanine nucleotide-binding protein G(o) subunit alpha)
- unc-75 (RRM domain-containing protein)
- unc-9 (Innexin;Innexin unc-9)
- egl-19 (Voltage-dependent L-type calcium channel subunit alpha)
- unc-7 (Innexin;Innexin unc-7)
- unc-104 (Kinesin-like protein unc-104)
- unc-38 (Acetylcholine receptor subunit alpha-type unc-38)
- unc-10 (Rab-3-interacting molecule unc-10)
- unc-77 (Sodium leak channel NALCN)
- trpa-1 (Ion transport domain-containing protein;Transient receptor potential cation channel subfamily A member 1 homolog)
- T19A6.1 (PQ-loop repeat-containing protein 1)
- unc-18 (Acetylcholine regulator unc-18)
- unc-40 (Netrin receptor unc-40)
- egl-12
- ins-28 (INSulin related)
- unc-16 (JNK-interacting protein)
- egl-18 (Putative transcription factor egl-18)
- ocr-3 (Ion transport domain-containing protein)
- egl-28
- egl-27 (Egg-laying defective protein 27;GATA-type domain-containing protein)
- egl-32
- unc-4 (Homeobox protein unc-4)
- unc-115 (Actin-binding lim zn-finger protein limatin involved in axon guidance)
- daf-7 (Dauer larva development regulatory growth factor daf-7)
- sem-4 (Spalt-like protein sem-4)
- cat-2 (Biopterin-dependent aromatic amino acid hydroxylase family profile domain-containing protein;Tyrosine 3-monooxygenase)
- trpa-2 (Ion_trans domain-containing protein)
- unc-26 (Synaptojanin)
- egl-33
